GOBP_REGULATION_OF_THYROID_HORMONE_RECEPTOR_SIGNALING_PATHWAY
Mus musculus, MSigDB 2026.2.Mm, GO biological process

regulation of thyroid hormone receptor signaling pathway

Exact source: GO:0002155

Members (7):
Gphb5 Ncor1 Thrb Prcp Ncoa1 Rxra Thra
